# deactivation of mitotic spindle assembly checkpoint

Organism: Aspergillus nidulans FGSC A4
Source: Gene Ontology annotations
Aspect: biological process
Evidence codes: IEA electronic annotation

A positive regulation of the mitotic metaphase/anaphase transition that results from deactivation of the mitotic spindle assembly checkpoint.

Genes annotated directly (1):
- ANIA_05495 (putative ubiquitin conjugating enzyme (UbcK)): involved in, IEA

Identifier: GO:1902426
Synonyms: mitotic spindle assembly checkpoint silencing; mitotic spindle assembly deactivation
Parent terms: is a negative regulation of mitotic spindle assembly checkpoint signaling
